Organism: Homo sapiens
Source: Harmonizome dataset Pathway Commons Protein-Protein Interactions
Set type: interacting protein
Association: protein-protein associations from low-throughput or high-throughput protein-protein interaction data
Measurement: association by data aggregation

Genes (25):
- RYR1 (ryanodine receptor 1)
- PLB1 (phospholipase B1)
- FKBP4 (FKBP prolyl isomerase 4)
- TP53 (tumor protein p53)
- NIF3L1 (NGG1 interacting factor 3 like 1)
- CAPZA1 (capping actin protein of muscle Z-line subunit alpha 1)
- S100A4 (S100 calcium binding protein A4)
- BAG3 (BAG cochaperone 3)
- AGER (advanced glycosylation end-product specific receptor)
- PGM1 (phosphoglucomutase 1)
- PLN (phospholamban)
- PYGM (glycogen phosphorylase, muscle associated)
- SMAD2 (SMAD family member 2)
- GJA1 (gap junction protein alpha 1)
- GFAP (glial fibrillary acidic protein)
- ACTA1 (actin alpha 1, skeletal muscle)
- MDM2 (MDM2 proto-oncogene)
- ANXA6 (annexin A6)
- SYN1 (synapsin I)
- ATP2A2 (ATPase sarcoplasmic/endoplasmic reticulum Ca2+ transporting 2)
- S100B (S100 calcium binding protein B)
- CACYBP (calcyclin binding protein)
- S100P (S100 calcium binding protein P)
- DES (desmin)
- PPID (peptidylprolyl isomerase D)

Gene list: S100A1
S100 calcium binding protein A1. The protein encoded by this gene is a member of the S100 family of proteins containing 2 EF-hand calcium-binding motifs. S100 proteins are localized in the cytoplasm and/or nucleus of a wide range of cells, and involved in the regulation of a number of cellular processes such as cell cycle progression and differentiation. S100 genes include at least 13 members which are located as a cluster on chromosome 1q21. This protein may function in stimulation of Ca2+-induced Ca2+ release, inhibition of microtubule assembly, and inhibition of protein kinase C-mediated phosphorylation. Reduced expression of this protein has been implicated in cardiomyopathies. [provided by RefSeq, Jul 2008] (NCBI Entrez Gene Database, 6271)
Link: http://www.ncbi.nlm.nih.gov/gene/6271
